# NEUROG3 (neurogenin 3)

Organism: Homo sapiens
Source: ChEA3 tissue library, colon
Content: genes co-expressed with the factor in samples of this tissue

Co-expressed genes (300):
INSM1, SPSB4, CHRNA4, VANGL2, LRRN1, HOXB1, KIF5C, PHOX2A, KIF1A, MAGEL2, P2RX3, ST8SIA3, PRSS3P2, NEUROD4, SALL2, IGFBP2, NEUROG1, IGFBPL1, BTBD17, IGDCC3, CELF3, IRX1, STMN2, ADGRA1, MAGED4B,
SLIT1, RCOR2, FAM181A, INA, NCAN, MSI1, CRABP1, DPYSL5, CCDC184, NKAIN4, LAMP5, CRMP1, TTYH1, GDAP1L1, NNAT, FNDC5, SEMA5B, CFC1, TMEM151B, SCRT2, SCRT1, ELAVL3, RHBDL3, NSG2, PHF21B,
GRIA2, CHGA, HSPE1P2, PLPPR3, GPC2, CAMKV, SOX3, AC104131.1, IGLON5, CFC1B, HILPDA, CNTN2, DCX, RFX4, OR7E125P, CACNG7, FTLP19, IGKV1D-22, ST8SIA2, GGT2P, C6orf118, NHLH1, RP11-90D4.4, SLC32A1, DAP3P1,
TUBB2B, RP11-451O13.1, SEZ6L2, TAGLN3, DEFA9P, HES5, EFNB3, OR2T33, DPYSL4, DEFB123, OR4N5, RP11-960H2.1, RP11-140I16.2, PCDHB2, RP11-552J9.9, SRIP3, OR4P1P, OR10B1P, AC009541.1, STMN4, RP1-102G20.4, RP11-145A3.4, AC013467.1, TCEAL7, PRELID3BP5,
AC136352.2, OR4K15, AC068538.2, C1QBPP1, MICOS10P2, OR56A4, SEC11B, CSNK1A1P3, PPP1R17, IGHV1OR15-6, RP13-13A3.1, BOLA3P2, SNRPGP10, FGFBP3, OR4A21P, AC012354.8, PCBP4, NKAIN1, NHLRC1, CYP2T3P, MEGF10, CIR1P1, MAN1A2P1, CTD-2557P19.4, FABP7,
BEX1, RP11-294C11.8, RP11-1110J8.1, AC144838.3, RPS20P21, TUBB8P10, FHP1, RP11-744H18.1, AL161905.1, RP11-780M14.1, DASS-161H22.6, GDF3, KHDC1P1, ZNF859P, TRAPPC13P1, RP11-101E19.8, WBP1LP1, SOX1, CH17-60O17.4, ATP1B3P1, FSCB, RP11-583F24.5, MAP6, VDAC1P2, SFTPC,
MARCKSL1, AC092646.1, MIOXP1, DBX2, TRBV11-3, TUBAP1, CTD-2528L19.3, RP11-248J23.7, TMEM196, RP11-521A24.1, MEX3A, AC018880.1, GABRG1, CRB2, TUBA1A, RP11-347H15.5, NPM1P17, RPL12P6, PIANP, RP11-216N14.5, AC092638.1, NEUROG2, RP11-374M1.10, RP11-554D14.4, DCC,
UNCX, PCDH8, CCT4P2, RPL17P43, RP11-231I13.2, PCDHB5, SYT2, RP11-27M5.1, OPN4, SYT4, GNG3, HNRNPA1P1, KCNC1, AC019185.2, CTNND2, OR6K1P, ASTN1, TRBV11-1, FBLL1, ZNF603P, RP4-796I17.5, CH17-262O2.1, CNTFR, IGLV11-55, LRRC4B,
TOX3, TPT1P1, ACTL6B, PAX7, FTLP8, AK4P6, RP11-486O13.5, RIMBP2, CLPS, GGT4P, RP11-262D11.2, SLC6A5, CTC-493P15.2, CTC-523E23.10, SALL3, AC007908.1, RP11-351I21.6, LONRF2P2, NCAM1, SEPTIN3, SST, FKBP4P6, OR2AT1P, APC2, AC016734.2,
PTPRZ1, CH17-128G5.1, LCN15, HSPE1P8, GAP43, SLC6A8, KRTAP13-2, NHP2P2, DUX4, RPL31P58, RIMS3, CLIC6, OTP, DBX1, RP4-801G22.2, RP11-588L15.1, GAL3ST3, ARK2C, PAX6, SLC17A6, ZNF729, RP4-725G10.3, POU3F3, RP11-56M3.1, PAX3,
TRDV1, ASIC4, RP11-812E19.9, CELSR2, SDK2, RP11-293A21.2, IGHV1-68, PDZD4, TMEFF2, ZIC4, SOX2, SCGB3A1, MEP1AP4, TAS2R5, COX5BP6, ABCG4, DLL3, MAGED4, BSN, AUTS2, PTF1A, TPM3P2, SPO11, PCDHA12, PNMA8A,
RP11-211N8.6, WNT7A, BMPR1AP1, APLP1, RGS8, ALG12, GPR50, EPHX3, MTCO1P46, ZNF214, NEK2P4, NR0B2, FMO6P, CLDN4, TMSB15A, TAFA5, ELAVL4, FOXP4, IDH2, DRD2, ZNF423, ZIC3, TM9SF4, PIERCE2, WFDC6
